Organism: Caenorhabditis elegans
Source: Alliance of Genome Resources disease annotations
Evidence codes: IEA electronic annotation

Associated genes (74):
- H14N18.4 (Gamma-glutamyltranspeptidase 1): marker via orthology, IEA based on GGT1 (Hsa)
- fzy-1 (WD repeat-containing protein fzy-1): implicated via orthology, IEA based on CDC20 (Sce)
- chil-15 (GH18 domain-containing protein): marker via orthology, IEA based on CHI3L1 (Hsa)
- lsy-13 (ING family member lsy-13): implicated via orthology, IEA based on YNG2 (Sce)
- F56A4.4 (GST N-terminal domain-containing protein): implicated via orthology, IEA based on GSTP1 (Hsa)
- ced-9 (Apoptosis regulator ced-9): marker via orthology, IEA based on BCL2 (Hsa); IEA based on BCL2L1 (Hsa)
- set-11 (SET domain-containing protein): marker via orthology, IEA based on EHMT2 (Hsa)
- tyr-5 (Tyrosinase copper-binding domain-containing protein): implicated via orthology, IEA based on TYR (Hsa) | marker via orthology, IEA based on TYR (Hsa)
- tyr-2 (ShKT domain-containing protein): implicated via orthology, IEA based on TYR (Hsa) | marker via orthology, IEA based on TYR (Hsa)
- gst-23 (Glutathione S-transferase): implicated via orthology, IEA based on GSTP1 (Hsa)
- ctl-2 (Peroxisomal catalase 1): implicated via orthology, IEA based on CAT (Hsa)
- gst-10 (Glutathione S-transferase P 10;glutathione transferase): implicated via orthology, IEA based on GSTP1 (Hsa)
- chil-18 (GH18 domain-containing protein): marker via orthology, IEA based on CHI3L1 (Hsa)
- nhr-48 (Nuclear hormone receptor family member nhr-48;Nuclear receptor domain-containing protein): implicated via orthology, IEA based on VDR (Hsa)
- trpp-1 (Trafficking protein particle complex subunit): implicated via orthology, IEA based on BET5 (Sce)
- gst-1 (Glutathione S-transferase P): implicated via orthology, IEA based on GSTP1 (Hsa)
- F56A4.3 (GST N-terminal domain-containing protein): implicated via orthology, IEA based on GSTP1 (Hsa)
- cht-1 (putative endochitinase): marker via orthology, IEA based on CHI3L1 (Hsa)
- F25H8.2 (H/ACA ribonucleoprotein complex non-core subunit NAF1): implicated via orthology, IEA based on NAF1 (Hsa)
- tyr-1 (Putative tyrosinase-like protein tyr-1): marker via orthology, IEA based on TYR (Hsa) | implicated via orthology, IEA based on TYR (Hsa)
- chil-8 (GH18 domain-containing protein): marker via orthology, IEA based on CHI3L1 (Hsa)
- gst-25 (Glutathione S-transferase): implicated via orthology, IEA based on GSTP1 (Hsa)
- C29E4.10 (Putative galactocerebrosidase): implicated via orthology, IEA based on galcb (Dre)
- ctl-3 (Catalase): implicated via orthology, IEA based on CAT (Hsa)
- cav-1 (Caveolin;Caveolin-1): marker via orthology, IEA based on CAV1 (Hsa)
- dbl-1 (Protein dbl-1): implicated via orthology, IEA based on BMP4 (Hsa)
- lin-45 (Raf homolog serine/threonine-protein kinase): implicated via orthology, IEA based on BRAF (Hsa); IEA based on BRAF (Hsa), Braf (Mmu)
- F59F5.3 (Protein kinase domain-containing protein): marker via orthology, IEA based on KIT (Hsa)
- rho-1 (Ras-like GTP-binding protein rhoA): implicated via orthology, IEA based on Rhob (Rno)
- cav-2 (Caveolin-2): marker via orthology, IEA based on CAV1 (Hsa)
- hum-2 (Dilute domain-containing protein;Myosin motor domain-containing protein): implicated via orthology, IEA based on MYO4 (Sce)
- chil-24 (GH18 domain-containing protein): marker via orthology, IEA based on CHI3L1 (Hsa)
- xpg-1 (XPG (Xeroderma Pigmentosum group G) DNA repair gene homolog): implicated via orthology, IEA based on ERCC5 (Hsa)
- him-10 (Kinetochore protein Nuf2 homolog): marker via orthology, IEA based on NUF2 (Hsa)
- jmjd-1.1 (JmjC domain-containing protein): implicated via orthology, IEA based on KDM7A (Hsa)
- jmjd-1.2 (JmjC domain-containing protein;Lysine-specific demethylase 7 homolog): implicated via orthology, IEA based on KDM7A (Hsa)
- C53D5.5 (Gamma-glutamyltranspeptidase 1): marker via orthology, IEA based on GGT1 (Hsa)
- acs-19 (Acetyl-coenzyme A synthetase): implicated via orthology, IEA based on ACSS2 (Hsa)
- bet-1 (Bromodomain-containing protein bet-1): marker via orthology, IEA based on BRD2 (Hsa), BRD4 (Hsa)
- T03D8.6 (Gamma-glutamyltransferase;Gamma-glutamyltranspeptidase 1): marker via orthology, IEA based on GGT1 (Hsa)
- trt-1 (Telomerase reverse transcriptase): marker via orthology, IEA based on TERT (Hsa)
- ver-4 (Tyrosine-protein kinase receptor ver-4): marker via orthology, IEA based on KDR (Hsa); IEA based on FLT1 (Hsa), KDR (Hsa)
- sod-2 (Superoxide dismutase): marker via orthology, IEA based on SOD2 (Hsa)
- jun-1 (BZIP domain-containing protein;Transcription factor jun-1): implicated via orthology, IEA based on JUNB (Hsa)
- chil-13 (GH18 domain-containing protein): marker via orthology, IEA based on CHI3L1 (Hsa)
- arx-4 (putative actin-related protein 2/3 complex subunit 2): marker via orthology, IEA based on ARPC2 (Hsa)
- ctl-1 (Catalase-2): implicated via orthology, IEA based on CAT (Hsa)
- let-60 (Ras protein let-60): implicated via orthology, IEA based on NRAS (Hsa)
- sod-3 (Superoxide dismutase): marker via orthology, IEA based on SOD2 (Hsa)
- jhdm-1 (JmjC domain-containing histone demethylation protein 1): implicated via orthology, IEA based on kdm2aa (Dre)
- tyr-3 (Putative tyrosinase-like protein tyr-3): marker via orthology, IEA based on TYR (Hsa) | implicated via orthology, IEA based on TYR (Hsa)
- Y45G12C.3 (GST N-terminal domain-containing protein): implicated via orthology, IEA based on GSTP1 (Hsa)
- xnp-1 (Transcriptional regulator ATRX homolog): marker via orthology, IEA based on ATRX (Hsa)
- agt-1 (Methylated-DNA--protein-cysteine methyltransferase): marker via orthology, IEA based on Mgmt (Rno)
- F53A10.2 (Rap-GAP domain-containing protein): marker via orthology, IEA based on RAP1GAP (Hsa)
- xpd-1 (General transcription and DNA repair factor IIH helicase subunit XPD): implicated via orthology, IEA based on ERCC2 (Hsa)
- chil-17 (GH18 domain-containing protein): marker via orthology, IEA based on CHI3L1 (Hsa)
- Y7A9A.1 (Gamma-glutamyltranspeptidase 1): marker via orthology, IEA based on GGT1 (Hsa)
- gst-41 (glutathione transferase): implicated via orthology, IEA based on GSTP1 (Hsa)
- chil-11 (GH18 domain-containing protein): marker via orthology, IEA based on CHI3L1 (Hsa)
- ver-1 (Protein ver-1): marker via orthology, IEA based on KDR (Hsa); IEA based on FLT1 (Hsa), KDR (Hsa)
- chil-2 (GH18 domain-containing protein): marker via orthology, IEA based on CHI3L1 (Hsa)
- lrp-2 (EGF-like domain-containing protein): implicated via orthology, IEA based on LRP1B (Hsa)
- met-2 (Histone-lysine N-methyltransferase met-2): marker via orthology, IEA based on SETDB1 (Hsa)
- rtel-1 (Regulator of telomere elongation helicase 1 homolog): implicated via orthology, IEA based on RTEL1 (Hsa)
- sox-2 (HMG box domain-containing protein;Transcription factor sox-2): marker via orthology, IEA based on SOX2 (Hsa)
- mpk-1 (Mitogen-activated protein kinase mpk-1): implicated via orthology, IEA based on MAPK1 (Hsa)
- cki-2 (Cyclin-dependent kinase inhibitor domain-containing protein): marker via orthology, IEA based on CDKN1A (Hsa)
- ctns-1 (Cystinosin homolog): implicated via orthology, IEA based on ERS1 (Sce)
- daf-12 (Nuclear hormone receptor HR3;Nuclear hormone receptor family member daf-12): implicated via orthology, IEA based on VDR (Hsa)
- rnst-2 (Ribonuclease T2 protein rnst-2): implicated via orthology, IEA based on RNASET2 (Hsa)
- ver-3 (Tyrosine-protein kinase receptor ver-3): marker via orthology, IEA based on KDR (Hsa); IEA based on FLT1 (Hsa), KDR (Hsa)
- hlh-30 (Helix-loop-helix protein 30): marker via orthology, IEA based on MITF (Hsa)
- chil-23 (GH18 domain-containing protein): marker via orthology, IEA based on CHI3L1 (Hsa)

Further genes annotated to more specific terms (19):
cdk-4, chaf-2, ddr-2, egl-30, eif-1.A, elp-1, fcd-2, hif-1, K03B8.6, mgl-2, par-4, rbr-2, rga-8, srp-2, srp-6, srp-7, srp-8, sta-1, zmp-5

Disease: melanoma
A cell type cancer that has material basis in abnormally proliferating cells derives from melanocytes which are found in skin, the bowel and the eye.
Identifier: DOID:1909
Synonyms: Malignant Melanoma; malignant melanomas; Malignant Melanoma, Somatic; melanomas; naevocarcinoma
Parent terms: is a cell type cancer; is a Nevi and Melanomas
Child terms with annotated genes: uveal melanoma (9); familial melanoma (5); skin melanoma (27)
